microRNA set: NONMMUG013229
Species: Mus musculus
Database: miEAA, NPInter mature

microRNAs (26):
- mmu-miR-362-5p
- mmu-miR-320-3p
- mmu-miR-6921-5p
- mmu-miR-5624-3p
- mmu-miR-500-3p
- mmu-miR-293-5p
- mmu-miR-155-5p
- mmu-miR-6540-5p
- mmu-miR-423-3p
- mmu-miR-425-5p
- mmu-miR-429-3p
- mmu-miR-374c-5p
- mmu-miR-185-5p
- mmu-miR-28a-5p
- mmu-miR-6383
- mmu-miR-369-3p
- mmu-miR-488-3p
- mmu-miR-20b-5p
- mmu-miR-590-5p
- mmu-miR-200c-3p
- mmu-miR-217-5p
- mmu-miR-290a-5p
- mmu-miR-292a-5p
- mmu-miR-882
- mmu-miR-3473a
- mmu-miR-361-5p
